# Short Sleeper Syndrome

Organism: Homo sapiens
Source: DisGeNET, all sources
Class: Disease or Syndrome

Score 0.3 or more (7):
BHLHE41 CHRNA4 CHRNB2 HTR7 IL1B POMC SLC6A3

Score below 0.1, mostly text-mined (1):
- NPSR1 (neuropeptide S receptor 1)

UMLS: C0751509
